Organism: Homo sapiens
Source: ChEA3 tissue library, lung
Content: genes co-expressed with the factor in samples of this tissue

Co-expressed genes (300):
MICC, OR8H1, SPMAP1, RP11-621H8.2, LRRC37A12P, OR2A2, AC007322.7, UBTFL7, RP1-90J4.3, OR7E53P, CTD-2272G21.2, RP11-25D10.2, OR8I1P, PPM1J, FRG2B, CDY20P, RP11-109E12.4, RP11-530N7.2, ZNF736P3Y, VN1R34P, SEMG2, CDRT15L2, CTD-2651C21.3, EXOC7P1, ATP5F1AP4,
OR56B2, OR7E109P, OR7C2, RP11-1365D11.1, MTCO2P31, AC010731.6, RP11-304C16.2, PPP1R3A, OR10AF1P, OR1D5, OR12D3, KB-288A10.17, GNL2P1, OR2B3, NMNAT1P1, SATL1, RP11-275A14.1, RP11-68E19.1, TCHHL1, MYL4, RP11-203M5.6, RP11-189G24.2, OR11J5P, STSP1, POTED,
RP11-747E23.1, OR4R3P, ECM1P2, TRIM51HP, TDRD15, AL031601.5, UBQLN1P1, MROH3P, SPMIP4, TKTL2, SPATA19, AC062022.1, TRIM49D1, PRAMEF27, CPNE4, UGT2B29P, TAAR2, RP5-1025A1.2, XXYAC-YM21GA2.1, EFL1P2, AC171558.1, RP11-426L16.10, CLC, UBTFL2, TMEFF2,
MAGOHB, FRG2LP, OR4C49P, SNAPC5P1, CYP2T1P, GET1, ZNF736P4Y, HBBP1, SPATA31A5, ANKRD34C, SMPD4P1, CYP2F2P, TPD52L3, OR7E36P, PRKAR1B, TNNT3, SPATA31D2P, NDUFAF4P3, TMEM202, KCNIP2, OR2T4, TP53TG3D, OR2T1, GS1-388B5.8, CLHC1,
SNRNP35, LOXHD1, JSRP1, TREML3P, UGT2B28, FAM197Y6, RAB28, C21orf58, XIRP2, FARS2, AQP7P4, AC005539.2, MTATP6P17, AFG1L, ANKRD18DP, FBXL9P, AC016561.1, OR7E16P, POU5F1P7, IKBKG, PRAMEF10, TECTA, CTD-3187F8.12, ACTR3B, RP11-420H19.1,
CTD-2533K21.2, NCOA4, ST7L, HSD17B3, C2orf69P2, OR2H2, TRIM49C, HYAL3, RP11-453O22.1, NF1P11, RBMY2GP, H3C10, H2AC6, AC136612.1, DDX4, AP006288.1, RP11-377H23.1, RP11-583F24.6, HPX, TSPY10, AC007967.2, RP11-472E5.3, MSH4, RP11-321L2.3, NMNAT3,
ELK1P1, OFD1P12Y, KIF28P, RP11-20I6.1, DYTN, RP5-1068H6.1, AC005034.2, NT5C3A, TRPC2, NPVF, ISCUP1, OR9A3P, PLAAT2, OLIG3, CATSPER2P1, OR2AS1P, RP11-420K14.2, ZNF346, ASNSP6, RNF212B, OR8V1P, PPBP, SMIM10L1, TMCO5A, OR4V1P,
OOSP2, TTC39CP1, TREML1, MAP3K7CL, OR52A1, PHB1P14, MTCO1P23, SMIM5, MROH2B, KLHDC8B, HEXIM2, LDHC, MEPCE, OR1B1, VN1R33P, GTF2A1L, RP11-626K17.5, OR10AC1, MTND2P39, EPHX2, CGRRF1, OFD1P15Y, RP11-224O19.4, RGS6, GOLGA6L6,
NDUFS5P2, RPL36AP35, STMP1, LSM1, OR8H2, AC004006.2, OR5S1P, RP1-90J4.2, RPL23AP7, EFHC2, NDUFAF3, ADAM24P, AC007967.3, RNGTT, ARPC1B, SLC29A4P2, MTCO2P4, OR5H14, SLC6A11, AC015922.5, AC004951.5, UPK1A, PIP4P2, AC139103.1, LIMS3,
CYB5D2, MLC1, TUBB1P2, OR6C65, CRISP1, LDHAL6DP, SAMD14, PRSS50, BIRC8, PRAMEF8, OAZ1, AE000660.4, PADI4, CTXN2, RP11-536C10.10, SLC25A31, ST3GAL3, GNG11, RP11-216P16.6, MTHFD2L, ACCSL, PTP4A2P2, RP11-632K20.2, C12orf76, ITGB3BP,
CCDC7, THOC7, CAMTA1, LY6G6F, DSG1, ALOX12, AC007906.1, LRRC9, GABRR3, RABGAP1L, GRB14, NRGN, SPX, GLYATL1P2, RIPPLY2, RYR2, RP11-1114A5.6, CCDC182, TUBB8P8, GP9, TRBV26OR9-2, CCDC18, NT5M, RSU1, GATA1,
CNTN5, LUC7L2, OR8B3, TXNL4B, FRMD3, RP11-434D2.9, ASS1P1, OR8B10P, NFE2, SEPTIN5, DPY19L2P3, DAZL, C9orf57, PTH, COPS3, SCN10A, RUFY1, PRTFDC1, BEND2, RP11-321E2.9, H2BC15, TMEM91, CHMP6, RP11-252I13.1, CTSA

Transcription factor: KLF1 (KLF transcription factor 1)
